Organism: Homo sapiens
Source: IntOGen compendium of mutational cancer drivers

Drivers (30):
- PIK3CA (phosphatidylinositol-4,5-bisphosphate 3-kinase catalytic subunit alpha): activating, (4% of 299 samples, HARTWIG_WGS_SKCM_2023)
- PLAG1 (PLAG1 zinc finger): activating, (3% of 299 samples, HARTWIG_WGS_SKCM_2023)
- BRAF (B-Raf proto-oncogene, serine/threonine kinase): activating, (51% of 299 samples, HARTWIG_WGS_SKCM_2023)
- IKZF1 (IKAROS family zinc finger 1): activating, (6% of 299 samples, HARTWIG_WGS_SKCM_2023)
- PTPRD (protein tyrosine phosphatase receptor type D): activating, (15% of 299 samples, HARTWIG_WGS_SKCM_2023)
- PTEN (phosphatase and tensin homolog): loss of function, (8% of 299 samples, HARTWIG_WGS_SKCM_2023)
- EIF1AX (eukaryotic translation initiation factor 1A X-linked): activating, (4% of 299 samples, HARTWIG_WGS_SKCM_2023)
- PBRM1 (polybromo 1): loss of function, (6% of 299 samples, HARTWIG_WGS_SKCM_2023)
- IDH1 (isocitrate dehydrogenase (NADP(+)) 1): activating, (6% of 299 samples, HARTWIG_WGS_SKCM_2023)
- RAC1 (Rac family small GTPase 1): activating, (5% of 299 samples, HARTWIG_WGS_SKCM_2023)
- TP53 (tumor protein p53): loss of function, (11% of 299 samples, HARTWIG_WGS_SKCM_2023)
- SF3B1 (splicing factor 3b subunit 1): activating, (5% of 299 samples, HARTWIG_WGS_SKCM_2023)
- KNSTRN (kinetochore localized astrin (SPAG5) binding protein): activating, (4% of 299 samples, HARTWIG_WGS_SKCM_2023)
- NRAS (NRAS proto-oncogene, GTPase): activating, (25% of 299 samples, HARTWIG_WGS_SKCM_2023)
- CNOT9 (CCR4-NOT transcription complex subunit 9): activating, (3% of 299 samples, HARTWIG_WGS_SKCM_2023)
- RHOA (ras homolog family member A): activating, (1% of 299 samples, HARTWIG_WGS_SKCM_2023)
- GNAQ (G protein subunit alpha q): activating, (2% of 299 samples, HARTWIG_WGS_SKCM_2023)
- RB1 (RB transcriptional corepressor 1): loss of function, (5% of 299 samples, HARTWIG_WGS_SKCM_2023)
- NF1 (neurofibromin 1): loss of function, (8% of 299 samples, HARTWIG_WGS_SKCM_2023)
- MAP2K1 (mitogen-activated protein kinase kinase 1): activating, (7% of 299 samples, HARTWIG_WGS_SKCM_2023)
- KMT2D (lysine methyltransferase 2D): activating, (16% of 299 samples, HARTWIG_WGS_SKCM_2023)
- AKT3 (AKT serine/threonine kinase 3): activating, (2% of 299 samples, HARTWIG_WGS_SKCM_2023)
- AKAP9 (A-kinase anchoring protein 9): loss of function, (7% of 299 samples, HARTWIG_WGS_SKCM_2023)
- PPP6C (protein phosphatase 6 catalytic subunit): loss of function, (5% of 299 samples, HARTWIG_WGS_SKCM_2023)
- BAP1 (BRCA1 associated deubiquitinase 1): loss of function, (3% of 299 samples, HARTWIG_WGS_SKCM_2023)
- NBEA (neurobeachin): loss of function, (14% of 299 samples, HARTWIG_WGS_SKCM_2023)
- SETD2 (SET domain containing 2, histone lysine methyltransferase): loss of function, (8% of 299 samples, HARTWIG_WGS_SKCM_2023)
- TSC1 (TSC complex subunit 1): ambiguous mode, (2% of 299 samples, HARTWIG_WGS_SKCM_2023)
- ARID2 (AT-rich interaction domain 2): loss of function, (9% of 299 samples, HARTWIG_WGS_SKCM_2023)
- CDKN2A (cyclin dependent kinase inhibitor 2A): loss of function, (12% of 299 samples, HARTWIG_WGS_SKCM_2023)

Gene list: Driver genes in SKCM
Parent terms: is a Cancer driver genes, all tumour types
